Organism: Mus musculus
Source: Alliance of Genome Resources disease annotations
Evidence codes: IEA electronic annotation

Associated genes (1):
- Gba2 (glucosidase beta 2): implicated via orthology, IEA based on GBA2 (Hsa)

Disease: hereditary spastic paraplegia 46
A hereditary spastic paraplegia that has material basis in mutation in the GBA2 gene on chromosome 9p.
Identifier: DOID:0110798
Synonyms: autosomal recessive spastic paraplegia 46; autosomal recessive spastic paraplegia type 46; GBA2-RELATED CONDITION; SPG46
Parent terms: is a autosomal recessive disease; is a hereditary spastic paraplegia
